Relations of Homo sapiens OCLN in curated interaction databases, through Pathway Commons

OCLN interacts with ABCC1 (BioGRID) [PMID 34079125]; ABI1 (BioGRID) [PMID 34079125]; ABLIM1 (BioGRID) [PMID 34079125]; ACAD9 (IntAct/BioGRID) [PMID 28514442]; ACBD3 (BioGRID) [PMID 34079125]; ACE2 (BioGRID) [PMID 34709727]; ACTA1 (HPRD) [PMID 9792688]; ADAM9 (BioGRID) [PMID 33961781]; ADCY9 (BioGRID) [PMID 34079125]; ADD1 (BioGRID) [PMID 34079125]; ADD2 (BioGRID) [PMID 34079125]; ADD3 (BioGRID) [PMID 34079125]; ADGRE5 (BioGRID) [PMID 33961781]; ADGRL2 (BioGRID) [PMID 34079125]; AFDN (BioGRID) [PMID 34079125]; AGFG1 (BioGRID) [PMID 34079125]; AHCY (IntAct) [PMID 28877994]; AIMP2 (BioGRID) [PMID 35831314]; AKAP12 (BioGRID) [PMID 34079125]; AKAP5 (BioGRID) [PMID 34079125]; ANK2 (BioGRID) [PMID 34079125]; ANK3 (BioGRID) [PMID 34079125]; ANKFY1 (BioGRID) [PMID 34079125]; ANKRD26 (BioGRID) [PMID 34079125]; ANPEP (BioGRID) [PMID 34709727].
OCLN interacts with ANTXR1 (IntAct/BioGRID) [PMID 28514442, 33961781]; AP2B1 (BioGRID) [PMID 34079125]; APBB1 (BioGRID) [PMID 34079125]; APC (BioGRID) [PMID 34079125]; AQP3 (BioGRID) [PMID 33961781]; ARAP2 (BioGRID) [PMID 34079125]; ARF3 (BioGRID) [PMID 35844135]; ARF5 (BioGRID) [PMID 35844135]; ARF6 (BioGRID) [PMID 34079125, 35844135]; ARHGAP1 (BioGRID) [PMID 34079125]; ARHGAP21 (BioGRID) [PMID 34079125]; ARHGAP32 (BioGRID) [PMID 34079125]; ARHGAP39 (BioGRID) [PMID 34079125]; ARHGEF12 (BioGRID) [PMID 34079125]; ARL1 (BioGRID) [PMID 35844135]; ARL11 (BioGRID) [PMID 35844135]; ARL13B (BioGRID) [PMID 34079125, 35844135]; ARL14 (BioGRID) [PMID 35844135]; ARL15 (BioGRID) [PMID 35844135]; ARL4C (BioGRID) [PMID 35844135]; ARL5A (BioGRID) [PMID 35844135]; ARL6 (BioGRID) [PMID 35844135]; ARL8A (BioGRID) [PMID 35844135]; ARL8B (BioGRID) [PMID 35844135]; ATG9A (BioGRID) [PMID 33961781, 34369648].
OCLN interacts with ATP1A1 (BioGRID) [PMID 34079125]; ATP2B1 (BioGRID) [PMID 34079125]; ATP2B4 (BioGRID) [PMID 34079125]; ATP7A (BioGRID) [PMID 34079125]; AXL (BioGRID) [PMID 35022314]; B3GAT1 (BioGRID) [PMID 34079125]; BACE2 (BioGRID) [PMID 33961781]; BASP1 (BioGRID) [PMID 34079125]; BET1 (IntAct/BioGRID) [PMID 29568061]; BLTP3B (BioGRID) [PMID 34079125]; BRAF (BioGRID) [PMID 34079125]; BSG (BioGRID) [PMID 34079125]; C11orf52 (BioGRID) [PMID 34079125]; C19orf38 (BioGRID) [PMID 33961781]; C1orf198 (BioGRID) [PMID 34079125]; C1orf226 (BioGRID) [PMID 34079125]; C2CD4C (BioGRID) [PMID 34079125]; C4A (IntAct/BioGRID) [PMID 28514442, 33961781]; C9orf78 (BioGRID) [PMID 35241646]; CACHD1 (BioGRID) [PMID 34079125]; CASK (BioGRID) [PMID 34079125]; CASKIN2 (BioGRID) [PMID 34079125]; CAV1 (BioGRID) [PMID 34079125]; CBARP (BioGRID) [PMID 34079125]; CC2D1A (BioGRID) [PMID 34079125].
OCLN interacts with CCDC8 (BioGRID) [PMID 34079125]; CCDC85C (BioGRID) [PMID 34079125]; CCDC88A (BioGRID) [PMID 34079125]; CCNF (BioGRID) [PMID 36114006]; CCSER1 (BioGRID) [PMID 34079125]; CCSER2 (BioGRID) [PMID 34079125]; CD1B (BioGRID) [PMID 26186194]; CD9 (IntAct) [PMID 26686862]; CDC42 (BioGRID) [PMID 31871319]; CDC42BPA (BioGRID) [PMID 34079125]; CDC42BPB (BioGRID) [PMID 34079125]; CDC42EP1 (BioGRID) [PMID 34079125]; CDC42EP4 (BioGRID) [PMID 34079125]; CDCA3 (BioGRID) [PMID 34079125]; CDH1 (BioGRID) [PMID 25468996]; CEMIP2 (BioGRID) [PMID 34079125]; CEP89 (BioGRID) [PMID 34079125]; CFAP97 (BioGRID) [PMID 34079125]; CFTR (IntAct) [PMID 36012204]; CGN (BioGRID) [PMID 34079125]; CHRNA4 (BioGRID) [PMID 33961781]; CLDN4 (BioGRID) [PMID 36237976]; CLEC4A (BioGRID) [PMID 33961781]; CLEC7A (IntAct/BioGRID) [PMID 25416956]; CNNM3 (BioGRID) [PMID 34079125].
OCLN interacts with COBLL1 (BioGRID) [PMID 34079125]; COMTD1 (BioGRID) [PMID 33961781]; CPD (BioGRID) [PMID 34079125]; CPNE8 (BioGRID) [PMID 34079125]; CSNK1A1 (IntAct/BioGRID/HPRD) [PMID 16616143]; CSNK1E (IntAct/BioGRID/HPRD) [PMID 16616143, 25241761, 28514442, 33961781]; CSNK2A1 (BioGRID) [PMID 23758859]; CSNK2B (HPRD) [PMID 12804768]; CTLA4 (BioGRID) [PMID 33961781]; CTNNA1 (BioGRID) [PMID 34079125, 37381005]; CTNNB1 (BioGRID) [PMID 34079125]; CTNND1 (BioGRID) [PMID 34079125]; CTSS (IntAct/DIP) [PMID 25086747]; CTTN (IntAct) [PMID 28877994]; CXADR (BioGRID) [PMID 34079125]; DAB2IP (BioGRID) [PMID 34079125]; DEPDC1B (BioGRID) [PMID 34079125]; DIRAS3 (BioGRID) [PMID 34079125]; DLG1 (BioGRID) [PMID 34079125]; DLG5 (BioGRID) [PMID 34079125]; DLGAP4 (BioGRID) [PMID 34079125]; DLK1 (BioGRID) [PMID 26186194]; DNAJC13 (IntAct/BioGRID) [PMID 28514442, 33961781]; DNAJC5 (BioGRID) [PMID 33957083]; DNAJC5B (BioGRID) [PMID 33957083].
OCLN interacts with DNM2 (IntAct) [PMID 32814053]; DPP4 (BioGRID) [PMID 34709727]; DSC2 (BioGRID) [PMID 34079125]; DSG2 (BioGRID) [PMID 34079125]; DST (BioGRID) [PMID 34079125]; DTNA (BioGRID) [PMID 34079125]; DUOXA2 (BioGRID) [PMID 33961781]; DVL1 (BioGRID) [PMID 34079125]; DZIP1 (BioGRID) [PMID 34079125]; EBAG9 (BioGRID) [PMID 34079125]; EFEMP1 (IntAct/BioGRID) [PMID 28514442, 33961781]; EFNB1 (BioGRID) [PMID 34079125]; EFNB2 (BioGRID) [PMID 34079125]; EFR3A (BioGRID) [PMID 34079125]; EFR3B (BioGRID) [PMID 34079125]; EGFR (IntAct/BioGRID) [PMID 34079125, 35384245]; EHBP1 (BioGRID) [PMID 34079125]; ELOVL5 (BioGRID) [PMID 34079125]; EMP3 (BioGRID) [PMID 33961781]; ENTPD2 (BioGRID) [PMID 33961781]; EPB41 (BioGRID) [PMID 34079125]; EPB41L1 (BioGRID) [PMID 34079125]; EPB41L2 (BioGRID) [PMID 34079125]; EPB41L3 (BioGRID) [PMID 34079125]; EPB41L4A (BioGRID) [PMID 34079125].
OCLN interacts with EPB41L4B (BioGRID) [PMID 34079125]; EPB41L5 (BioGRID) [PMID 34079125]; EPHA2 (BioGRID) [PMID 34079125]; EPHA4 (BioGRID) [PMID 34079125]; EPHA7 (IntAct/BioGRID) [PMID 35384245]; EPHB2 (IntAct/BioGRID) [PMID 35384245]; EPN1 (BioGRID) [PMID 19478092]; EPS15 (BioGRID) [PMID 19478092]; ERBB2 (BioGRID) [PMID 34079125]; ERBIN (BioGRID) [PMID 34079125]; ERGIC1 (BioGRID) [PMID 34079125]; ERGIC2 (BioGRID) [PMID 34079125]; ESR2 (BioGRID) [PMID 29509190]; ESYT2 (BioGRID) [PMID 34079125]; EXOC3 (BioGRID) [PMID 34079125]; EZR (BioGRID) [PMID 34079125]; FAM131B (BioGRID) [PMID 34079125]; FAM135A (BioGRID) [PMID 34079125]; FAM171A1 (BioGRID) [PMID 34079125]; FAM171A2 (BioGRID) [PMID 34079125]; FAM171B (BioGRID) [PMID 34079125]; FAM83B (BioGRID) [PMID 34079125]; FARP1 (BioGRID) [PMID 34079125]; FATE1 (BioGRID) [PMID 21516116]; FBLN1 (IntAct/BioGRID) [PMID 28514442, 33961781].
OCLN interacts with FCHO2 (BioGRID) [PMID 34079125]; FERMT2 (BioGRID) [PMID 34079125]; FFAR1 (BioGRID) [PMID 33961781]; FLOT1 (BioGRID) [PMID 34079125]; FLOT2 (BioGRID) [PMID 34079125]; FMN2 (BioGRID) [PMID 34079125]; FPR1 (BioGRID) [PMID 33961781]; FRS2 (BioGRID) [PMID 34079125]; GAB1 (BioGRID) [PMID 34079125]; GJA1 (BioGRID) [PMID 34079125]; GJB1 (BioGRID/HPRD) [PMID 10581193]; GJD3 (BioGRID) [PMID 34079125]; GOLGA3 (BioGRID) [PMID 34079125]; GOLGA5 (BioGRID) [PMID 34079125]; GOLGB1 (BioGRID) [PMID 34079125]; GOPC (BioGRID) [PMID 34079125]; GORASP2 (BioGRID) [PMID 34079125]; GPRIN1 (BioGRID) [PMID 34079125]; GPRIN3 (BioGRID) [PMID 34079125]; GPX8 (IntAct/BioGRID) [PMID 32296183]; HBEGF (BioGRID) [PMID 33961781]; HGS (BioGRID) [PMID 19478092]; HLA-A (BioGRID) [PMID 34079125]; HRAS (IntAct/BioGRID) [PMID 30194290, 30639242]; IFNGR1 (BioGRID) [PMID 34079125].
OCLN interacts with IGF2R (BioGRID) [PMID 34079125]; IGSF8 (IntAct/BioGRID) [PMID 26186194, 28514442, 33961781]; ILDR2 (BioGRID) [PMID 34079125]; INSR (BioGRID) [PMID 34079125]; IQGAP2 (BioGRID) [PMID 34079125]; IRS4 (BioGRID) [PMID 34079125]; ITCH (BioGRID/HPRD) [PMID 11782481, 19478092, 33100129, 34079125]; ITFG1 (BioGRID) [PMID 25437307]; ITGB1 (BioGRID) [PMID 34079125]; ITSN1 (BioGRID) [PMID 34079125]; JAG2 (BioGRID) [PMID 34079125]; JCAD (BioGRID) [PMID 34079125]; JPH1 (BioGRID) [PMID 34079125]; JUP (BioGRID) [PMID 34079125]; KANK2 (BioGRID) [PMID 34079125]; KCNB2 (BioGRID) [PMID 34079125]; KCNJ2 (IntAct) [PMID 32541000]; KCNK3 (IntAct) [PMID 36012204]; KIAA1549 (BioGRID) [PMID 34079125]; KIAA1671 (BioGRID) [PMID 34079125]; KIDINS220 (BioGRID) [PMID 34079125]; KIF14 (BioGRID) [PMID 34079125]; KIF26B (BioGRID) [PMID 34079125]; KIRREL1 (BioGRID) [PMID 34079125]; KLRG2 (BioGRID) [PMID 33961781].
OCLN interacts with KRAS (IntAct/BioGRID) [PMID 30194290, 30639242, 34079125]; LAMP1 (IntAct/BioGRID) [PMID 29568061, 34079125]; LAMP2 (BioGRID) [PMID 34079125]; LAMP3 (BioGRID) [PMID 34079125]; LAMTOR1 (BioGRID) [PMID 34079125]; LCK (BioGRID) [PMID 34079125]; LCTL (BioGRID) [PMID 33961781]; LDLRAD1 (BioGRID) [PMID 33961781]; LGALS9 (BioGRID) [PMID 31995728]; LLGL1 (BioGRID) [PMID 34079125]; LMAN1 (BioGRID) [PMID 34079125]; LMBR1L (BioGRID) [PMID 31073040]; LMTK2 (BioGRID) [PMID 34079125]; LNPEP (BioGRID) [PMID 34079125]; LRRN4CL (BioGRID) [PMID 33961781]; LSR (BioGRID) [PMID 34079125]; LYN (BioGRID) [PMID 23503679, 34079125]; LZTS2 (BioGRID) [PMID 34079125]; MACF1 (BioGRID) [PMID 34079125]; MAGI1 (BioGRID) [PMID 34079125]; MAN1A1 (IntAct/BioGRID) [PMID 28514442]; MAP4K3 (BioGRID) [PMID 34079125]; MAP4K4 (BioGRID) [PMID 34079125]; MAP4K5 (BioGRID) [PMID 34079125]; MARCKS (BioGRID) [PMID 34079125].
OCLN interacts with MARK2 (BioGRID) [PMID 34079125]; MARK3 (BioGRID) [PMID 34079125]; MARVELD2 (BioGRID) [PMID 34079125]; MFAP4 (IntAct/BioGRID) [PMID 28514442, 33961781]; MFSD4A (BioGRID) [PMID 33961781]; MIA2 (IntAct/BioGRID) [PMID 28514442, 33961781]; MIA3 (BioGRID) [PMID 33961781]; MICAL3 (BioGRID) [PMID 34079125]; MICB (BioGRID) [PMID 33961781]; MINK1 (BioGRID) [PMID 34079125]; MON2 (BioGRID) [PMID 34079125]; MPP7 (BioGRID) [PMID 34079125]; MPZL2 (BioGRID) [PMID 26186194]; MYO1B (BioGRID) [PMID 34079125]; MYO1D (BioGRID) [PMID 34079125]; NAPA (IntAct) [PMID 28877994]; NAPG (IntAct) [PMID 28877994]; NBEA (BioGRID) [PMID 34079125]; NDRG1 (BioGRID) [PMID 34079125]; NDUFAF1 (IntAct/BioGRID) [PMID 28514442, 33961781]; NDUFV2 (IntAct) [PMID 32814053]; NECTIN2 (BioGRID) [PMID 34079125]; NEDD4 (IntAct/BioGRID) [PMID 28514442, 33961781]; NEDD4L (IntAct/BioGRID) [PMID 20504882, 28514442, 33961781]; NF2 (BioGRID) [PMID 34079125].
OCLN interacts with NHS (BioGRID) [PMID 34079125]; NHSL3 (BioGRID) [PMID 34079125]; NIBAN2 (BioGRID) [PMID 34079125]; NISCH (BioGRID) [PMID 34079125]; NOS1AP (BioGRID) [PMID 34079125]; NOTCH1 (BioGRID) [PMID 34079125]; NOTCH2 (BioGRID) [PMID 34079125]; NRAS (IntAct/BioGRID) [PMID 30194290]; NRP1 (BioGRID) [PMID 34709727]; NTRK2 (IntAct/BioGRID) [PMID 35384245]; NUMB (BioGRID) [PMID 34079125]; NUMBL (BioGRID) [PMID 34079125]; OCRL (BioGRID) [PMID 34079125]; OGT (BioGRID) [PMID 32994395]; PACSIN2 (BioGRID) [PMID 34079125]; PAK4 (BioGRID) [PMID 34079125]; PALM (BioGRID) [PMID 34079125]; PALM2AKAP2 (BioGRID) [PMID 34079125]; PANX1 (BioGRID) [PMID 34079125]; PARD3 (BioGRID) [PMID 34079125]; PATJ (BioGRID) [PMID 34079125]; PCDH10 (BioGRID) [PMID 33961781]; PCDH7 (BioGRID) [PMID 34079125]; PCNX1 (BioGRID) [PMID 34079125]; PCNX3 (BioGRID) [PMID 34079125].
OCLN interacts with PDE8A (BioGRID) [PMID 34079125]; PDXDC1 (BioGRID) [PMID 34079125]; PEAK1 (BioGRID) [PMID 34079125]; PHACTR4 (BioGRID) [PMID 34079125]; PHGDH (IntAct) [PMID 28877994]; PHLDB1 (BioGRID) [PMID 34079125]; PHLDB2 (BioGRID) [PMID 34079125]; PI4KA (BioGRID) [PMID 34079125]; PICALM (BioGRID) [PMID 34079125]; PIK3R1 (BioGRID) [PMID 34079125]; PIK3R2 (BioGRID) [PMID 34079125]; PKHD1 (BioGRID) [PMID 34079125]; PKP2 (BioGRID) [PMID 34079125]; PKP4 (BioGRID) [PMID 34079125]; PLAAT3 (BioGRID) [PMID 33961781]; PLCH1 (BioGRID) [PMID 34079125]; PLEKHA1 (BioGRID) [PMID 34079125]; PLEKHA4 (BioGRID) [PMID 31091453]; PLEKHA5 (BioGRID) [PMID 34079125]; PLEKHA7 (IntAct/BioGRID) [PMID 28877994, 34079125]; PLK1 (BioGRID) [PMID 34079125]; PLSCR1 (IntAct) [PMID 21806988]; PPFIA1 (BioGRID) [PMID 34079125]; PPFIBP1 (BioGRID) [PMID 34079125]; PPP1R13B (BioGRID) [PMID 34079125].
OCLN interacts with PPP1R9A (BioGRID) [PMID 34079125]; PREB (IntAct/BioGRID) [PMID 28514442, 33961781]; PRKACA (BioGRID) [PMID 33957083]; PRKCA (HPRD) [PMID 11502742]; PRKCB (HPRD) [PMID 11502742]; PRKCG (HPRD) [PMID 11502742]; PRKCH (IntAct/DIP) [PMID 19114660]; PRR5 (BioGRID) [PMID 34079125]; PSD3 (BioGRID) [PMID 34079125]; PTPN13 (BioGRID) [PMID 34079125]; PTPN14 (BioGRID) [PMID 34079125]; PTPN2 (BioGRID) [PMID 26090670]; PTPRG (BioGRID) [PMID 34079125]; RAB11A (BioGRID) [PMID 34079125]; RAB11FIP1 (BioGRID) [PMID 34079125]; RAB11FIP5 (BioGRID) [PMID 34079125]; RAB2A (BioGRID) [PMID 34079125]; RAB35 (BioGRID) [PMID 34079125]; RAB3B (BioGRID) [PMID 34079125]; RAB4A (BioGRID) [PMID 34079125]; RAB5A (BioGRID) [PMID 34079125]; RAB5C (BioGRID) [PMID 34079125]; RAB7A (BioGRID) [PMID 34432599]; RAB8B (BioGRID) [PMID 12639940]; RAB9A (BioGRID) [PMID 34079125].
OCLN interacts with RAC1 (BioGRID) [PMID 31871319]; RAC2 (BioGRID) [PMID 31871319]; RAC3 (BioGRID) [PMID 31871319]; RAI14 (BioGRID) [PMID 34079125]; RALGAPA1 (BioGRID) [PMID 34079125]; RAMP3 (BioGRID) [PMID 33961781]; RAPGEF6 (BioGRID) [PMID 34079125]; RASAL2 (BioGRID) [PMID 34079125]; RASSF8 (BioGRID) [PMID 34079125]; RDX (BioGRID) [PMID 34079125]; RHBDF2 (BioGRID) [PMID 31177093]; RHOA (IntAct/BioGRID) [PMID 31871319, 34591642]; RHOB (BioGRID) [PMID 31871319, 34079125]; RHOC (BioGRID) [PMID 31871319]; RHOD (BioGRID) [PMID 31871319]; RHOF (BioGRID) [PMID 31871319]; RHOG (BioGRID) [PMID 31871319]; RHOH (BioGRID) [PMID 31871319]; RHOJ (BioGRID) [PMID 31871319]; RHOQ (BioGRID) [PMID 31871319]; RHOU (BioGRID) [PMID 31871319]; RHOV (BioGRID) [PMID 31871319]; RICTOR (BioGRID) [PMID 34079125]; RND1 (BioGRID) [PMID 31871319]; RND2 (BioGRID) [PMID 31871319].
OCLN interacts with RND3 (BioGRID) [PMID 31871319]; RNF4 (BioGRID) [PMID 29180619]; RNF43 (BioGRID) [PMID 34702444]; ROBO1 (BioGRID) [PMID 34079125]; ROBO2 (BioGRID) [PMID 34079125]; ROR1 (BioGRID) [PMID 34079125]; ROR2 (IntAct/BioGRID) [PMID 34079125, 35384245]; RPN1 (IntAct/BioGRID) [PMID 28877994, 34079125]; RPRD1B (IntAct) [PMID 28877994]; RPS27A (BioGRID) [PMID 34079125]; RPS6KA2 (BioGRID) [PMID 31678930]; RPS6KC1 (BioGRID) [PMID 34079125]; RPSA (IntAct) [PMID 28877994]; RRBP1 (IntAct) [PMID 28877994]; RSPRY1 (IntAct) [PMID 28877994]; SAFB (IntAct) [PMID 28877994]; SAR1B (BioGRID) [PMID 35844135]; SCAMP1 (BioGRID) [PMID 34079125]; SCN3B (BioGRID) [PMID 33961781]; SCRIB (BioGRID) [PMID 34079125]; SCYL3 (BioGRID) [PMID 34079125]; SDC1 (IntAct/BioGRID) [PMID 28514442, 33961781]; SDC4 (IntAct) [PMID 28877994]; SDK2 (BioGRID) [PMID 34079125]; SEC13 (IntAct) [PMID 28877994].
OCLN interacts with SEC23A (IntAct) [PMID 28877994]; SEC23B (IntAct) [PMID 28877994]; SEC24B (BioGRID) [PMID 34079125]; SEC24C (IntAct) [PMID 28877994]; SEC61B (BioGRID) [PMID 32788342]; SEH1L (IntAct) [PMID 28877994]; SEMA4C (BioGRID) [PMID 34079125]; SEMA7A (IntAct) [PMID 28877994]; SEPHS1 (IntAct) [PMID 28877994]; SEPTIN2 (IntAct) [PMID 28877994]; SEPTIN7 (IntAct/BioGRID) [PMID 28877994, 34079125]; SERPINH1 (IntAct) [PMID 28877994]; SET (IntAct) [PMID 28877994]; SETD1A (IntAct) [PMID 28877994]; SF1 (IntAct) [PMID 28877994]; SFPQ (IntAct) [PMID 28877994]; SGF29 (IntAct) [PMID 28877994]; SGTA (IntAct) [PMID 28877994]; SH3BP4 (BioGRID) [PMID 34079125]; SH3D19 (BioGRID) [PMID 34079125]; SH3GL1 (IntAct) [PMID 28877994]; SH3KBP1 (IntAct) [PMID 28877994]; SHB (BioGRID) [PMID 34079125]; SHKBP1 (IntAct) [PMID 28877994]; SIGLECL1 (IntAct/BioGRID) [PMID 28514442, 33961781].
OCLN interacts with SIPA1L1 (BioGRID) [PMID 34079125]; SIPA1L2 (BioGRID) [PMID 34079125]; SIPA1L3 (IntAct/BioGRID) [PMID 28877994, 34079125]; SIRT1 (BioGRID) [PMID 34079125]; SLAMF1 (BioGRID) [PMID 26186194, 33961781]; SLBP (IntAct) [PMID 28877994]; SLC12A2 (BioGRID) [PMID 34079125]; SLC12A7 (BioGRID) [PMID 34079125]; SLC18A1 (BioGRID) [PMID 26186194]; SLC19A1 (BioGRID) [PMID 34079125]; SLC1A5 (BioGRID) [PMID 34079125]; SLC22A4 (BioGRID) [PMID 33961781]; SLC25A4 (BioGRID) [PMID 34079125]; SLC30A1 (BioGRID) [PMID 34079125]; SLC30A6 (BioGRID) [PMID 34079125]; SLC38A1 (BioGRID) [PMID 34079125]; SLC38A2 (BioGRID) [PMID 34079125]; SLC39A10 (BioGRID) [PMID 34079125]; SLC39A14 (BioGRID) [PMID 34079125]; SLC39A6 (BioGRID) [PMID 34079125]; SLC3A2 (BioGRID) [PMID 34079125]; SLC4A2 (BioGRID) [PMID 34079125]; SLC4A7 (BioGRID) [PMID 34079125]; SLC6A15 (BioGRID) [PMID 34079125]; SLC6A8 (BioGRID) [PMID 34079125].
OCLN interacts with SLC7A2 (BioGRID) [PMID 34079125]; SLC7A5 (BioGRID) [PMID 34079125]; SMAD4 (BIND/HPRD) [PMID 15761153]; SMN1 (IntAct) [PMID 28877994]; SMN2 (IntAct) [PMID 28877994]; SMTN (IntAct) [PMID 28877994]; SMURF1 (BIND/HPRD) [PMID 15761153]; SNAP23 (BioGRID) [PMID 34079125]; SNAP29 (BioGRID) [PMID 34079125]; SNRNP70 (IntAct) [PMID 28877994]; SNW1 (IntAct/BioGRID) [PMID 16616143, 28877994]; SNX5 (BioGRID) [PMID 34079125]; SNX6 (BioGRID) [PMID 34079125]; SNX9 (IntAct/BioGRID) [PMID 28877994, 34079125]; SORBS1 (IntAct) [PMID 28877994]; SORBS2 (IntAct) [PMID 28877994]; SPECC1 (BioGRID) [PMID 34079125]; SPINT1 (IntAct) [PMID 28877994]; SPTAN1 (IntAct/BioGRID) [PMID 28877994, 30021884, 34079125]; SPTBN1 (IntAct/BioGRID) [PMID 28877994, 34079125]; SPTBN2 (BioGRID) [PMID 34079125]; SQSTM1 (IntAct) [PMID 28877994]; SRC (IntAct) [PMID 28877994]; SRPRB (BioGRID) [PMID 33961781]; SRRM2 (IntAct) [PMID 28877994].
OCLN interacts with SRRT (IntAct) [PMID 28877994]; SSR1 (IntAct) [PMID 28877994]; STAM2 (BioGRID) [PMID 34079125]; STEAP3 (BioGRID) [PMID 34079125]; STK16 (BioGRID) [PMID 33961781]; STOML2 (IntAct) [PMID 28877994]; STON2 (IntAct) [PMID 28877994]; STX4 (BioGRID) [PMID 34079125]; STX6 (BioGRID) [PMID 34079125]; STX7 (BioGRID) [PMID 34079125]; STYK1 (IntAct/BioGRID) [PMID 35384245]; SYDE1 (BioGRID) [PMID 34079125]; SYNE4 (IntAct/BioGRID) [PMID 25416956, 26186194, 28514442, 33961781]; SYT12 (IntAct/BioGRID) [PMID 28514442]; TANC1 (BioGRID) [PMID 34079125]; TBC1D10B (BioGRID) [PMID 34079125]; TBC1D8 (BioGRID) [PMID 34079125]; TGFBR1 (BIND/BioGRID/HPRD) [PMID 15761153]; TGFBR2 (BioGRID) [PMID 15761153]; TGOLN2 (IntAct/BioGRID) [PMID 29568061]; TIAM1 (BioGRID) [PMID 34079125]; TJP1 (IntAct/BioGRID/HPRD) [PMID 9792688, 10601346, 12169098, 18662404, 23758859, 26090670 and 3 more]; TJP2 (BioGRID/HPRD) [PMID 10026224, 10575001, 14512431, 23758859, 34079125]; TJP3 (HPRD) [PMID 9531559]; TMEM17 (IntAct/BioGRID) [PMID 26638075].
OCLN interacts with TMEM171 (BioGRID) [PMID 26186194]; TMEM182 (BioGRID) [PMID 33961781]; TMEM216 (IntAct/BioGRID) [PMID 26638075]; TMEM30B (IntAct/BioGRID) [PMID 28514442, 33961781]; TMEM51 (BioGRID) [PMID 34079125]; TMEM87A (BioGRID) [PMID 34079125]; TMPRSS11B (BioGRID) [PMID 33961781]; TMT1A (BioGRID) [PMID 34079125]; TMX1 (BioGRID) [PMID 33961781, 34079125]; TNFAIP3 (BioGRID) [PMID 22031828]; TNFSF8 (IntAct/BioGRID) [PMID 28514442, 33961781]; TNFSF9 (IntAct/BioGRID) [PMID 28514442]; TNIK (BioGRID) [PMID 34079125]; TNKS1BP1 (BioGRID) [PMID 34079125]; TP53BP2 (BioGRID) [PMID 34079125]; TRIO (BioGRID) [PMID 34079125]; TRIP11 (BioGRID) [PMID 34079125]; TRPM7 (BioGRID) [PMID 34079125]; TULP3 (BioGRID) [PMID 34079125]; UACA (BioGRID) [PMID 34079125]; UBA52 (BioGRID) [PMID 34079125]; UBB (BioGRID) [PMID 34079125]; UBC (BioGRID) [PMID 34079125]; UBIAD1 (BioGRID) [PMID 34079125]; UBQLN1 (BioGRID) [PMID 33277362].
OCLN interacts with ULK1 (IntAct/BioGRID) [PMID 16616143]; UNC13B (BioGRID) [PMID 34079125]; UNC5B (BioGRID) [PMID 34079125]; USP31 (BioGRID) [PMID 34079125]; USP40 (BioGRID) [PMID 35605301]; USP54 (BioGRID) [PMID 34079125]; USP6NL (BioGRID) [PMID 34079125]; UTRN (BioGRID) [PMID 34079125]; VAMP2 (BioGRID) [PMID 34079125]; VAMP3 (BioGRID) [PMID 34079125]; VANGL1 (BioGRID) [PMID 34079125]; VANGL2 (BioGRID) [PMID 34079125]; VPS8 (BioGRID) [PMID 34079125]; VRK2 (BioGRID) [PMID 34079125]; WASF2 (BioGRID) [PMID 34079125]; WDR6 (BioGRID) [PMID 34079125]; XPR1 (BioGRID) [PMID 34079125]; YES1 (BioGRID/HPRD) [PMID 11950934, 34079125]; YKT6 (BioGRID) [PMID 34079125]; ZC3HAV1 (BioGRID) [PMID 34079125]; ZDHHC5 (BioGRID) [PMID 34079125]; ZER1 (BioGRID) [PMID 33961781]; ZFPL1 (BioGRID) [PMID 34079125]; ZFYVE9 (BioGRID) [PMID 34079125]; ZRANB1 (BioGRID) [PMID 35944360].